Gene list: calu
Organism: Homo sapiens
Source: Harmonizome dataset GeneRIF Biological Term Annotations
Set type: biological term
Association: gene-biological term associations from literature-supported statements describing functions of genes
Measurement: association by literature curation
calumenin. The product of this gene is a calcium-binding protein localized in the endoplasmic reticulum (ER) and it is involved in such ER functions as protein folding and sorting. This protein belongs to a family of multiple EF-hand proteins (CERC) that include reticulocalbin, ERC-55, and Cab45 and the product of this gene. Alternatively spliced transcript variants encoding different isoforms have been identified. [provided by RefSeq, Oct 2008] (NCBI Entrez Gene Database, 813)

Genes (6):
CYP4F2, VKORC1, NEWENTRY, CALU, GDF15, GGCX
